microRNA set: Phkg1
Species: Mus musculus
Database: miEAA, miRTarBase mature

microRNAs (5):
mmu-miR-329-3p mmu-miR-362-3p mmu-miR-3097-3p mmu-miR-126a-5p mmu-miR-717
